Organism: Homo sapiens
Source: miEAA, NPInter mature

microRNAs (75):
hsa-miR-888-3p, hsa-miR-587, hsa-miR-223-3p, hsa-miR-137-3p, hsa-miR-92a-1-5p, hsa-miR-1305, hsa-miR-138-2-3p, hsa-miR-4458, hsa-miR-380-3p, hsa-miR-208b-3p, hsa-miR-4325, hsa-miR-381-3p, hsa-miR-589-3p, hsa-miR-149-3p, hsa-miR-488-3p, hsa-miR-363-3p, hsa-miR-373-3p, hsa-miR-300, hsa-miR-4465, hsa-miR-3148, hsa-miR-302c-3p, hsa-miR-548l, hsa-miR-367-3p, hsa-miR-374c-5p, hsa-miR-338-3p,
hsa-miR-323a-3p, hsa-miR-561-3p, hsa-miR-196b-3p, hsa-miR-192-3p, hsa-miR-624-3p, hsa-miR-616-3p, hsa-miR-28-3p, hsa-miR-4500, hsa-miR-493-3p, hsa-miR-567, hsa-miR-154-3p, hsa-miR-98-5p, hsa-miR-411-3p, hsa-miR-20a-3p, hsa-miR-3192-5p, hsa-miR-499a-3p, hsa-miR-30b-3p, hsa-miR-489-3p, hsa-miR-507, hsa-miR-539-5p, hsa-miR-208a-3p, hsa-miR-1224-3p, hsa-miR-2355-5p, hsa-miR-30d-3p, hsa-miR-575,
hsa-miR-374b-3p, hsa-miR-374a-3p, hsa-miR-186-3p, hsa-miR-32-3p, hsa-miR-216a-3p, hsa-miR-655-3p, hsa-miR-2054, hsa-miR-607, hsa-miR-491-3p, hsa-miR-26a-2-3p, hsa-miR-4307, hsa-miR-1244, hsa-miR-659-3p, hsa-miR-26b-3p, hsa-miR-25-3p, hsa-miR-196a-3p, hsa-miR-889-3p, hsa-miR-641, hsa-miR-148a-3p, hsa-miR-92b-3p, hsa-miR-3143, hsa-miR-369-3p, hsa-miR-218-1-3p, hsa-miR-1297, hsa-miR-557

microRNA set: FNIP1
